Gene set: RSL24D1
Species: Homo sapiens
Database: Harmonizome dataset Pathway Commons Protein-Protein Interactions
Description: ribosomal L24 domain containing 1. This gene encodes a protein sharing a low level of sequence similarity with human ribosomal protein L24. Although this gene has been referred to as RPL24, L30, and 60S ribosomal protein L30 isolog in the sequence databases, it is distinct from the human genes officially named RPL24 (which itself has been referred to as ribosomal protein L30) and RPL30. The protein encoded by this gene localizes to the nucleolus and is thought to play a role in the biogenesis of the 60S ribosomal subunit. The precise function of this gene is currently unknown. This gene utilizes alternative polyadenylation signals and has multiple pseudogenes. [provided by RefSeq, Jul 2012] (NCBI Entrez Gene Database, 51187)
Link: http://www.ncbi.nlm.nih.gov/gene/51187
Set type: interacting protein
Association: protein-protein associations from low-throughput or high-throughput protein-protein interaction data
Measurement: association by data aggregation

Genes (12):
CAND1 DNMT3L ELAVL1 HNF4A LYAR MAX MRTO4 MYC NAA38 NRF1 TAF1 UBC
